Organism: Gallus gallus
Source: Gene Ontology annotations
Aspect: biological process
Evidence codes: IEA electronic annotation

Genes annotated directly (2):
- NEUROD1 (neuronal differentiation 1): involved in, IEA
- WFS1 (wolframin ER transmembrane glycoprotein): involved in, IEA

GO term: negative regulation of type B pancreatic cell apoptotic process
Any process that stops, prevents or reduces the frequency, rate or extent of type B pancreatic cell apoptotic process.
Identifier: GO:2000675
Synonyms: negative regulation of pancreatic B cell apoptosis; negative regulation of pancreatic beta cell apoptosis
Parent terms: is a negative regulation of epithelial cell apoptotic process; is a regulation of type B pancreatic cell apoptotic process
Regulates: negatively regulates type B pancreatic cell apoptotic process
